Set: TG(14:0/18:4(6Z,9Z,12Z,15Z)/20:4(8Z,11Z,14Z,17Z))
Species: Homo sapiens
Database: Harmonizome dataset HMDB Metabolites of Enzymes
Link: http://www.hmdb.ca/metabolites/HMDB42806
Set type: metabolite
Association: protein-metabolite associations by manual literature curation
Measurement: association by literature curation

Genes (34):
CD36, CPT1B, PNLIPRP1, MOGAT2, PNPLA4, PNLIP, CPT1A, MOGAT3, P4HB, PLB1, PNPLA3, LIPA, MOGAT1, CEL, APOA1, SLC27A1, MGLL, APOA4, MTTP, CETP, APOA5, PNLIPRP2, DGAT2, LIPF, CES1,
APOC3, LIPG, LIPE, DGAT1, LPL, LIPC, APOE, CPT2, APOB
